Organism: Homo sapiens
Source: Probes & Drugs

Targets (6):
- CDK1 (cyclin dependent kinase 1): cellular pActivity 5.72
- GSK3B (glycogen synthase kinase 3 beta): biochemical pActivity 6.05
- PRKCA (protein kinase C alpha): biochemical pActivity 5.92
- PRKCB (protein kinase C beta): biochemical pActivity 7.3; cellular pActivity 6.22
- PRKCD (protein kinase C delta): biochemical pActivity 5.66
- PRKCG (protein kinase C gamma): biochemical pActivity 5.47

Compound: CHEMBL360304
